Set: A2058_SKIN
Species: Homo sapiens
Database: Harmonizome dataset CCLE Cell Line Proteomics
Description: Melanoma cell line (Cancer Cell Line Encyclopedia)
Link: https://depmap.org/portal/cell_line/A2058_SKIN
Set type: cell line
Association: gene-cell line associations by differential expression of genes across cell lines
Measurement: protein expression by mass spectrometry

Genes (303):
PRRT3, PIK3CA, ZDHHC5, ATRIP, RANGRF, COX7B, IRF3, CTNNBIP1, NCR3LG1, HLA-C, TDRKH, SLC25A21, CD58, SCN11A, GPC4, STEAP3, CHST12, MAGEA10, MGLL, VPS37A, BIRC5, FAM50B, ICA1, PLEKHA1, NSMCE2,
GLB1, HLA-B, YBEY, TAPBP, KANK2, FN1, PTER, SLC8A1, MFF, DDX55, MYO10, KRT14, UBE3B, SNAP91, STX18, RFXAP, SLC29A1, EIF2B5, TMED3, ANGEL2, PHKB, AP4B1, CP, IARS2, GNG5,
NOP53, ABCB1, UBR4, PDK2, JADE1, THTPA, TNFAIP2, SNU13, NUDT8, CSNK1E, SBDS, ZNF277, S100A4, GID8, IFT56, ACTR2, PEAK1, PCNX3, NXF1, APH1A, SLC12A4, CCNK, VAPA, MTDH, MDH2,
RBFA, PLCH1, SRR, GAS6, GEMIN2, EXOSC4, VIPAS39, ZFYVE26, DENND1A, PNN, POC1B, ASXL3, FBXW9, PPP4C, SPIRE1, UQCRC1, EMC7, TMEM9, CALML3, FSAF1, EP400, DCTN3, HLA-A, IFI16, FADS1,
PRKACB, ASPH, ZPR1, PTGES, ZNF593, SF3A3, NELFB, STMN2, PITHD1, PPHLN1, HNRNPU, CLIC4, B4GALT7, RWDD4, AGK, CAPG, NUMA1, DHX15, TOMM40, RBIS, EIF4B, TST, FARS2, PSG1, NDUFC2,
CLYBL, CD9, NSUN6, PSMC2, KRT19, GGA1, SUCLG1, GPATCH1, HSP90B2P, AJUBA, VANGL1, PHACTR2, ATL1, ARMH3, NARS1, CST7, DDB1, SLC39A8, REPS1, EXO1, VPS53, CLDN4, POLL, SMIM20, PPP1R37,
AMOTL2, DEFA6, GOLGA2, CLPTM1, LMNB1, RPL26L1, NDUFA5, CAMLG, LCN2, TXN, PHGDH, CACNA2D1, CHKA, EIF4G1, MAPK7, CHMP2A, SPPL2A, THY1, TRIM21, STAG1, HADHA, CHD7, KITLG, SESN2, PTGFRN,
GGH, ACVR1B, DSTYK, GLYR1, HNRNPL, UBTD2, KPNA4, SMURF2, CCDC137, STAU1, CASP8, ITGB1, RIN2, MRPL41, C19orf12, SEPTIN5, RBSN, RILPL2, LYST, ZC2HC1A, SLC25A3, IMPDH2, INTS9, CAMK2B, GSTA5,
SHROOM3, CDCP1, POC1B-GALNT4, PPA2, STK11IP, NEDD4, ODR4, AP3M2, METTL14, MAT2A, RPL17, RALY, UXS1, RPRD1A, MAP2K7, ZNF830, CACYBP, RABL3, CXADR, EIF2S1, CUEDC1, CKS1B, TRMT5, KRAS, MVK,
CEPT1, MBTPS2, SGO2, ARCN1, PABPC1, TGFB2, ETFA, LDLRAP1, PLCB4, ANO6, KDM2B, LAMB1, ZGPAT, ATXN1, RPS20, SUPT20H, SCRIB, ERLIN1, TAF1B, OLA1, NKAPD1, SEC24C, ATP7A, MPRIP, LRMDA,
DDRGK1, GLUL, MGAT1, PGM2L1, SLC12A6, LPIN3, WDR20, PMPCB, SLC7A2, UNC13B, PLCD1, SPG11, CD46, BCS1L, SEMA4B, PIP4K2C, NCBP3, OGFOD3, KLF5, REEP5, BCAR3, TMEM168, PLEK, SNRNP48, GLRX,
ZFTRAF1, SFT2D2, HDGF, ME3, FIGNL1, FKBP3, POLR2I, DESI1, MPST, ROS1, CPNE3, CRYZ, NPM1, FST, GUSB, ISG15, ADAR, CRTC2, PNP, NDUFB3, PTDSS2, NSL1, ANKRD10, MFN2, MSI1,
COQ9, MYO1E, FBXW11
